# ICD10:N399

Organism: Homo sapiens
Source: DISEASES (Jensen lab), knowledge channel; confidence from 1 to 5

Genes annotated directly (2):
- SAA1 (serum amyloid A1): confidence 4, AmyCo
- SAA2 (serum amyloid A2): confidence 4, AmyCo

Genes annotated directly: confidence 5, MedlinePlus | confidence 4, UniProtKB-KW (23):
ANKS6, AQP2, AVP, AVPR2, BSND, CEP164, CEP83, CLCNKA, CLCNKB, GLIS2, INVS, KCNJ1, NEK8, NPHP1, NPHP3, NPHP4, SLC12A1, SLC3A1, SLC7A9, TMEM67, TTC21B, WDR19, ZNF423

Genes annotated directly: confidence 5, MedlinePlus (77):
- AMER1 (APC membrane recruitment protein 1)
- ARID1A (AT-rich interaction domain 1A)
- ATM (ATM serine/threonine kinase)
- BMP4 (bone morphogenetic protein 4)
- CASR (calcium sensing receptor)
- CCNE1 (cyclin E1)
- CDKN1A (cyclin dependent kinase inhibitor 1A)
- CDKN2A (cyclin dependent kinase inhibitor 2A)
- CLCN5 (Cl-/H+ antiporter 5)
- CLDN14 (claudin 14)
- CREBBP (CREB binding lysine acetyltransferase)
- CTNNB1 (catenin beta 1)
- CYP27B1 (cytochrome P450 family 27 subfamily B member 1)
- DGCR8 (DGCR8 microprocessor complex subunit)
- DROSHA (drosha ribonuclease III)
- DSTYK (dual serine/threonine and tyrosine protein kinase)
- ELF3 (E74 like ETS transcription factor 3)
- EP300 (EP300 lysine acetyltransferase)
- ERBB2 (erb-b2 receptor tyrosine kinase 2)
- EYA1 (EYA transcriptional coactivator and phosphatase 1)
- FAT1 (FAT atypical cadherin 1)
- FGF23 (fibroblast growth factor 23)
- FGFR3 (fibroblast growth factor receptor 3)
- FRAS1 (Fraser extracellular matrix complex subunit 1)
- FREM1 (FRAS1 related extracellular matrix 1)
- FREM2 (FRAS1 related extracellular matrix 2)
- GREB1L (GREB1 like retinoic acid receptor coactivator)
- GRIP1 (glutamate receptor interacting protein 1)
- H19 (H19 imprinted maternally expressed transcript)
- HLA-DPB1 (major histocompatibility complex, class II, DP beta 1)
- HNF1B (HNF1 homeobox B)
- HRAS (HRas proto-oncogene, GTPase)
- IGF2 (insulin like growth factor 2)
- IL1RN (interleukin 1 receptor antagonist)
- KDM6A (lysine demethylase 6A)
- KL (klotho)
- KMT2A (lysine methyltransferase 2A)
- KMT2B (lysine methyltransferase 2B)
- KMT2C (lysine methyltransferase 2C)
- KMT2D (lysine methyltransferase 2D)
- LAMB2 (laminin subunit beta 2)
- MDM2 (MDM2 proto-oncogene)
- NPHS1 (NPHS1 adhesion molecule, nephrin)
- NPHS2 (NPHS2 stomatin family member, podocin)
- OCRL (OCRL inositol polyphosphate-5-phosphatase)
- ORAI1 (ORAI calcium release-activated calcium modulator 1)
- PAX2 (paired box 2)
- PIGA (phosphatidylinositol glycan anchor biosynthesis class A)
- PIGT (phosphatidylinositol glycan anchor biosynthesis class T)
- PIK3CA (phosphatidylinositol-4,5-bisphosphate 3-kinase catalytic subunit alpha)
- PKD1 (polycystin 1, transient receptor potential channel interacting)
- PKD2 (polycystin 2, transient receptor potential cation channel)
- PKHD1 (PKHD1 ciliary IPT domain containing fibrocystin/polyductin)
- PLCE1 (phospholipase C epsilon 1)
- POU6F2 (POU class 6 homeobox 2)
- PTEN (phosphatase and tensin homolog)
- RAC1 (Rac family small GTPase 1)
- RAF1 (Raf-1 proto-oncogene, serine/threonine kinase)
- RB1 (RB transcriptional corepressor 1)
- REST (RE1 silencing transcription factor)
- RHOB (ras homolog family member B)
- SALL1 (spalt like transcription factor 1)
- SCNN1B (sodium channel epithelial 1 subunit beta)
- SCNN1G (sodium channel epithelial 1 subunit gamma)
- SIX1 (SIX homeobox 1)
- SIX2 (SIX homeobox 2)
- SIX5 (SIX homeobox 5)
- SLC12A3 (solute carrier family 12 member 3)
- SLC26A1 (solute carrier family 26 member 1)
- SOX17 (SRY-box transcription factor 17)
- SPP1 (secreted phosphoprotein 1)
- SPTAN1 (spectrin alpha, non-erythrocytic 1)
- STAG2 (STAG2 cohesin complex component)
- TBX18 (T-box transcription factor 18)
- TP53 (tumor protein p53)
- WNT4 (Wnt family member 4)
- WT1 (WT1 transcription factor)

Genes annotated directly: confidence 4, UniProtKB-KW (22):
C1GALT1C1, C3, CD46, CEP290, CFB, CFH, CFHR1, CFHR3, CFHR5, CFI, DCDC2, DGKE, IFT54, IQCB1, MAGED2, MAPKBP1, SDCCAG8, SLC41A1, THBD, UMOD, WFS1, XPNPEP3
